Compounds and their targets, DGIdb
Organism: Homo sapiens

20S-HYDROXYVITAMIN D3: CYP27B1 (DTC)
nnk: CYP2A13 (PharmGKB)
BENZO[B]THIOPHEN-2-YLMETHANAMINE: CYP2A6 (DTC)
3-FORMYLINDOLE: CYP2A6 (DTC)
3,5-dimethyl-2-(3-pyridyl)thiazolidin-4-one: CYP2A6 (PharmGKB)
LOSIGAMONE: CYP2A6 (PharmGKB)
COMPOUND 39A [PMID: 15634016]: CYP2A6 (inhibitor; GuideToPharmacology)
COMPOUND 38A [PMID: 15634016]: CYP2A6 (inhibitor; GuideToPharmacology)
TROFOSFAMIDE: CYP2B6 (NCI)
R-EDDP: CYP2B6 (PharmGKB)
EMTRICITABINE/TENOFOVIR/EFAVIRENZ: CYP2B6 (PharmGKB)
AFLATOXIN B1: CYP2B6 (PharmGKB)
hydroxybupropion: CYP2B6 (PharmGKB); CYP2C19 (PharmGKB)
COMPOUND 9 [PMID: 11606127]: CYP2C18 (inhibitor; GuideToPharmacology)
ANABASINE: CYP2C19 (DTC)
(R)-ZOLPICLONE: CYP2C19 (DTC)
MONO-N-ACETYL DAPSONE: CYP2C19 (DTC)
ZD-7155: CYP2C19 (DTC)
HYDRASTINE: CYP2C19 (DTC)
N-(P-ISOTHIOCYANATOPHENETHYL)SPIPERONE HCL: CYP2C19 (DTC)
NB-ACETYLTRYPTAMINE: CYP2C19 (DTC); CYP1A2 (DTC)
TOLNAFTATE: CYP2C19 (DTC); CYP1A2 (DTC); SQLE (TTD)
TCMDC-124440: CYP2C19 (DTC); CYP2C9 (DTC)
SJ000281118: CYP2C19 (DTC); CYP2C9 (DTC); CYP1A2 (DTC)
DUP-697: CYP2C19 (DTC); CYP2C9 (DTC); CYP1A2 (DTC)
GNF-PF-4668: CYP2C19 (DTC); CYP2C9 (DTC); CYP1A2 (DTC)
GS39783: CYP2C19 (DTC); CYP2C9 (DTC); CYP1A2 (DTC)
RESOKAEMPFEROL: CYP2C19 (DTC); CYP2C9 (DTC); HSD17B10 (DTC)
(R)-NFPS: CYP2C19 (DTC); CYP2C9 (DTC); SLC6A9 (inhibitor; GuideToPharmacology, TTD)
NSC-32984: CYP2C19 (DTC); CYP2D6 (DTC)
NCI-17383: CYP2C19 (DTC); CYP2D6 (DTC)
CHLOROPYRAMINE: CYP2C19 (DTC); CYP2D6 (DTC)
AY-9944: CYP2C19 (DTC); CYP2D6 (DTC); CYP3A4 (DTC)
NSC-99550: CYP2C19 (DTC); CYP3A4 (DTC)
TECHTOCHRYSIN: CYP2C19 (DTC); CYP3A4 (DTC)
S-ETOMIDATE: CYP2C19 (DTC); CYP3A4 (DTC); CYP1A2 (DTC)
CAPENSIN: CYP2C19 (DTC); GMNN (DTC); EHMT2 (DTC)
UBP302: CYP2C19 (DTC); GRIK1 (inhibitor; GuideToPharmacology)
CARISOPRODOL: CYP2C19 (FDA); CBX1 (DTC)
BRIVARACETAM: CYP2C19 (FDA, PharmGKB); SV2A (modulator; ChEMBL, TTD, TdgClinicalTrial); CYP2C9 (PharmGKB)
